Set: PMC8047116-Table 6.XLSX-ROR2 HIGH-Correlated Protein ROR2
Species: Homo sapiens
Database: Enrichr library Rummagene kinases
Study: PMC8047116
Set type: gene sets mined from supplementary tables of open-access papers
Resource: https://rummagene.com/

Genes (21):
- ACVRL1 (activin A receptor like type 1)
- AKT1 (AKT serine/threonine kinase 1)
- AKT2 (AKT serine/threonine kinase 2)
- AKT3 (AKT serine/threonine kinase 3)
- AR (androgen receptor)
- CAV1 (caveolin 1)
- CCND1 (cyclin D1)
- CDH2 (cadherin 2)
- CDKN1A (cyclin dependent kinase inhibitor 1A)
- COL6A1 (collagen type VI alpha 1 chain)
- DVL3 (dishevelled segment polarity protein 3)
- HSPA1A (heat shock protein family A (Hsp70) member 1A)
- KIT (KIT proto-oncogene, receptor tyrosine kinase)
- MS4A1 (membrane spanning 4-domains A1)
- MYH11 (myosin heavy chain 11)
- PEA15 (proliferation and apoptosis adaptor protein 15)
- PRKCA (protein kinase C alpha)
- PXN (paxillin)
- RICTOR (RPTOR independent companion of MTOR complex 2)
- RPTOR (regulatory associated protein of MTOR complex 1)
- WWTR1 (WW domain containing transcription regulator 1)
